Organism: Mus musculus
Source: miEAA, NPInter mature

microRNAs (8):
- mmu-miR-466d-3p
- mmu-miR-466k
- mmu-miR-192-5p
- mmu-miR-338-3p
- mmu-miR-654-3p
- mmu-miR-1191a
- mmu-miR-205-5p
- mmu-miR-215-5p

microRNA set: Acsl4
